Organism: Homo sapiens
Source: Harmonizome dataset COMPARTMENTS Text-mining Protein Localization Evidence Scores
Set type: cellular component
Association: protein-cellular component associations from automated text-mining of biomedical literature
Measurement: association by text-mining

Genes (23):
- MALT1 (MALT1 paracaspase)
- BCL10 (BCL10 immune signaling adaptor)
- CARD11 (caspase recruitment domain family member 11)
- CARD9 (caspase recruitment domain family member 9)
- PLEKHO1 (pleckstrin homology domain containing O1)
- PPP2R1A (protein phosphatase 2 scaffold subunit Aalpha)
- TNFRSF4 (TNF receptor superfamily member 4)
- RUBCN (rubicon autophagy regulator)
- IKBKB (inhibitor of nuclear factor kappa B kinase subunit beta)
- TNFSF4 (TNF superfamily member 4)
- UVRAG (UV radiation resistance associated)
- NFKBIA (NFKB inhibitor alpha)
- USP9X (ubiquitin specific peptidase 9 X-linked)
- ITK (IL2 inducible T cell kinase)
- TYROBP (transmembrane immune signaling adaptor TYROBP)
- COPS5 (COP9 signalosome subunit 5)
- KLRK1 (killer cell lectin like receptor K1)
- CXCR2 (C-X-C motif chemokine receptor 2)
- PIK3C3 (phosphatidylinositol 3-kinase catalytic subunit type 3)
- TRAF6 (TNF receptor associated factor 6)
- VAV1 (vav guanine nucleotide exchange factor 1)
- RIGI (RNA sensor RIG-I)
- DLL1 (delta like canonical Notch ligand 1)

Set: cbm complex
A protein complex comprising Carma1, Bcl10 and MALT1; plays a role in signal transduction during NF-kappaB activation. (Gene Ontology, GO_0032449)
